Compound: RIFAPENTINE
Species: Homo sapiens
Database: DSigDB
Evidence: PubChem bioassay activity

Targets (7):
- AR (androgen receptor): Ratio Potency (uM) 20.5113 uM; Potency 21.3138 uM; Potency 26.6032 uM
- TDP1 (tyrosyl-DNA phosphodiesterase 1): Potency 2.6609 uM; Potency 4.7318 uM
- NR3C1 (nuclear receptor subfamily 3 group C member 1): Potency 21.3138 uM
- USP1 (ubiquitin specific peptidase 1): Potency 56.2341 uM
- ESR1 (estrogen receptor 1): Potency 18.9959 uM; Ratio Potency (uM) 19.7391 uM
- VDR (vitamin D receptor): Potency 11.2202 uM
- CYP19A1 (cytochrome P450 family 19 subfamily A member 1): Potency 33.4915 uM
